Transcription factor: THAP4 (THAP domain containing 4)
Species: Homo sapiens
Database: ChEA3 tissue library, lung
Content: genes co-expressed with the factor in samples of this tissue

Co-expressed genes (300):
KEAP1, POLRMT, RPUSD1, PPP1R14B, IRAK1, ZNF777, TBL3, SNAPC2, DDX49, RPS2, CDC34, RCC1L, ATAD3A, ENDOG, SART1, IFRD2, AHCY, ZMYND19, PES1, MRPS34, EIF4H, STIP1, GPS1, SGTA, AHSA1,
ALYREF, EIF3D, SLC25A1, ADISSP, DDX54, CCT7, BOP1, LMNB2, TRIM28, EIF5A, PUF60, ALDOA, SNRPA, TRMT61A, MDH2, RNF126, MEN1, TMUB1, NPM3, LRRC42, MAP2K2, ECI1, MRGBP, RNF40, CLUH,
SLC25A10, CCDC86, SLC25A22, PPP2R5D, ADRM1, MZT2B, ZNF598, CPTP, CD2BP2, PPP4C, TSR3, CARM1, SNRPB, TRAP1, ARMC6, SLC2A4RG, KARS1, COASY, TRAF7, RANGAP1, POLD1, MLST8, PPM1G, NT5C3B, NACC1,
BYSL, IMMT, NOB1, GTF2F1, RNPS1, TMEM250, RAVER1, ZNF768, MRPL12, SSNA1, YDJC, DOHH, PTBP1, ERI3, GIT1, TARBP2, TTLL12, GEMIN4, ISOC2, MRPS2, SLC52A2, EIF3I, U2AF2, SCYL1, PPP2R1A,
KLF16, SPINDOC, MAF1, VARS1, PLK1, PRR7, PPP6R1, ZC3H3, KIF22, VDAC1, TCOF1, TAF6, NR2F6, LRFN4, TSEN34, SMYD5, KCTD5, SMPD4, ZNF787, RNF26, AFG2B, RPLP0, ATP5F1B, SRM, TUBG1,
PFKP, GMEB2, CHMP1A, IMPDH2, PRELID1, DYNC2I2, RPP25, YARS1, IMPDH1, EIF3C, SND1, USP5, CDCA5, TMEM201, HSF1, STOML2, ATG4D, EMD, GTPBP6, PTGES2, FPGS, CDT1, PPP5C, ABCF2, ZNF581,
DPH2, C17orf58, CCT3, POP7, TMEM203, LMAN2, NELFB, TCF3, TOMM40, PSMD2, TRAF2, WDR46, SNTA1, YKT6, NUP62, STUB1, RABL6, STK25, CTU2, SIGMAR1, LRRC59, FH, CSNK1G2, NOC4L, UNG,
FBXL19, AAMP, SSRP1, MGAT4B, XRCC6, UCK2, STRAP, DRAP1, PRR22, ENTR1, SHMT2, MRPL37, INTS5, FOXM1, TAF6L, UQCRC1, RBM42, GRWD1, ESRRA, HMGA1, TPD52L2, AP1S1, FBXW5, AURKAIP1, FKBP4,
TMEM238, PELP1, EEF1D, MPG, RRP1B, PREB, ATIC, ZNF865, FSCN1, RITA1, SF3A2, TPRA1, STX10, SCAF1, FARSA, MRPL44, MRM3, CYC1, TEDC2, CHAF1A, TSPAN17, RALY, ELK1, TARS1, ADCK2,
ABTB2, RCE1, C8orf82, POC1A, LRRC20, BTF3, CCT4, GPRIN1, SENP3, REXO4, KLC2, RPS6KA4, SCRIB, HNRNPAB, SAMD1, GNB2, SRSF9, EEF1G, FBL, NCAPD2, HAX1, FBXL6, FLII, GIPC1, TRABD,
NOLC1, PGP, H2AX, LONP1, CIZ1, MCM7, CDC20, ATP5MF-PTCD1, CDC37, CCDC85B, NSDHL, DNAAF5, CCDC51, DUS3L, ECSIT, TUBB4B, RAD23A, MRPL38, PDF, SDF4, SHARPIN, PRMT1, C1QBP, EIF3B, PAQR4,
TRIR, ZNF668, SOX12, MLF2, ARPC1A, THEM6, NUBP2, EMC8, DBNDD1, HGS, MYPOP, REPIN1, PAF1, MYBL2, GPKOW, SLC27A4, RNPEP, RRS1, SAE1, XAB2, LSM4, RPL8, SARS2, NSMF, ANTKMT
